# glycolysis

Organism: Homo sapiens
Source: Biocyc, Enrichment Map gene sets

Genes (25):
ALDOA, ALDOB, ALDOC, BPGM, ENO1, ENO2, ENO3, GAPDH, GAPDHS, GCK, GPI, HK1, HK2, HK3, HKDC1, PFKL, PFKM, PFKP, PGAM1, PGAM2, PGK1, PGK2, PKLR, PKM, TPI1

Identifier: PWY66-400
